Organism: Candida albicans SC5314
Source: Gene Ontology annotations
Aspect: cellular component
Evidence codes: IEA electronic annotation

Genes annotated directly (1):
- TEN1 (Ten1p): part of, IEA

GO term: CST complex
A complex formed by the association of Cdc13 (CTC1 in mammals) with Stn1 in yeast (OBFC1 in mammals) and Ten1 protein (also TEN1 in mammals) with single-stranded telomeric DNA. The CST complex plays a role in telomere protection.
Identifier: GO:1990879
Parent terms: is a nuclear telomere cap complex
